Phenotype: Bulbar palsy
Species: Homo sapiens
Database: Human Phenotype Ontology gene annotations
Description: Bulbar weakness (or bulbar palsy) refers to bilateral impairment of function of the lower cranial nerves IX, X, XI and XII, which occurs due to lower motor neuron lesion either at nuclear or fascicular level in the medulla or from bilateral lesions of the lower cranial nerves outside the brain-stem. Bulbar weakness is often associated with difficulty in chewing, weakness of the facial muscles, dysarthria, palatal weakness and regurgitation of fluids, dysphagia, and dysphonia.
Identifier: HP:0001283
Synonyms: Bulbar muscle weakness; Bulbar palsies; Bulbar weakness
Parent terms: is a Muscle weakness; is a Abnormal nervous system physiology

Genes with this phenotype in their diseases (36):
- ABCD1 (ATP binding cassette subfamily D member 1): adrenoleukodystrophy (OMIM:300100)
- ACTA1 (actin alpha 1, skeletal muscle): congenital myopathy 2a, typical, autosomal dominant (OMIM:161800)
- AR (androgen receptor): Kennedy disease (OMIM:313200)
- ARSA (arylsulfatase A): metachromatic leukodystrophy, juvenile form (OMIM:250100)
- ATXN1 (ataxin 1): spinocerebellar ataxia type 1 (OMIM:164400)
- BICD2 (BICD cargo adaptor 2): autosomal dominant childhood-onset proximal spinal muscular atrophy with contractures (OMIM:615290, 1/18)
- CHAT (choline O-acetyltransferase): congenital myasthenic syndrome 6 (OMIM:254210, 5/5)
- CHCHD10 (coiled-coil-helix-coiled-coil-helix domain containing 10): frontotemporal dementia and/or amyotrophic lateral sclerosis 2 (OMIM:615911); Frontotemporal dementia with motor neuron disease (ORPHA:275872, occasional)
- CHRNA1 (cholinergic receptor nicotinic alpha 1 subunit): myasthenic syndrome, congenital, 1B, fast-channel (OMIM:608930)
- CHRNE (cholinergic receptor nicotinic epsilon subunit): congenital myasthenic syndrome 4A (OMIM:605809)
- COL13A1 (collagen type XIII alpha 1 chain): congenital myasthenic syndrome 19 (OMIM:616720, 2/3)
- DES (desmin): myofibrillar myopathy 1 (OMIM:601419)
- DNAJB6 (DnaJ heat shock protein family (Hsp40) member B6): autosomal dominant limb-girdle muscular dystrophy type 1D (DNAJB6) (OMIM:603511, occasional)
- DOK7 (docking protein 7): congenital myasthenic syndrome 10 (OMIM:254300)
- FUS (FUS DNA/RNA binding protein): Frontotemporal dementia with motor neuron disease (ORPHA:275872, occasional)
- GIPC1 (GIPC PDZ domain containing family member 1): oculopharyngodistal myopathy 2 (OMIM:618940, 12/12)
- GSN (gelsolin): Finnish type amyloidosis (OMIM:105120)
- HK1 (hexokinase 1): neurodevelopmental disorder with visual defects and brain anomalies (OMIM:618547, 1/7)
- HMGCS1 (3-hydroxy-3-methylglutaryl-CoA synthase 1): congenital myopathy 28 (OMIM:621433, 1/5)
- LMOD3 (leiomodin 3): nemaline myopathy 10 (OMIM:616165, 2/2)
- MATR3 (matrin 3): amyotrophic lateral sclerosis type 21 (OMIM:606070); Vocal cord and pharyngeal distal myopathy (ORPHA:600, frequent)
- MTRFR (mitochondrial translation release factor in rescue): Combined oxidative phosphorylation defect type 7 (ORPHA:254930, occasional)
- NEB (nebulin): nemaline myopathy 2 (OMIM:256030)
- PET100 (PET100 cytochrome c oxidase chaperone): mitochondrial complex IV deficiency, nuclear type 12 (OMIM:619055, 1/10)
- PLAA (phospholipase A2 activating protein): PLAA-associated neurodevelopmental disorder (ORPHA:521426, frequent); neurodevelopmental disorder with progressive microcephaly, spasticity, and brain anomalies (OMIM:617527, 4/4)
- SLC25A1 (solute carrier family 25 member 1): myasthenic syndrome, congenital, 23, presynaptic (OMIM:618197, 1/3)
- SLC52A2 (solute carrier family 52 member 2): Brown-Vialetto-van Laere syndrome 2 (OMIM:614707)
- SLC52A3 (solute carrier family 52 member 3): progressive bulbar palsy (OMIM:211500); Brown-Vialetto-van Laere syndrome 1 (OMIM:211530, 3/9)
- SLC5A7 (solute carrier family 5 member 7): congenital myasthenic syndrome 20 (OMIM:617143)
- SQSTM1 (sequestosome 1): Frontotemporal dementia with motor neuron disease (ORPHA:275872, occasional); frontotemporal dementia and/or amyotrophic lateral sclerosis 3 (OMIM:616437)
- TARDBP (TAR DNA binding protein): Frontotemporal dementia with motor neuron disease (ORPHA:275872, occasional)
- TBK1 (TANK binding kinase 1): Frontotemporal dementia with motor neuron disease (ORPHA:275872, occasional); frontotemporal dementia and/or amyotrophic lateral sclerosis 4 (OMIM:616439)
- TIA1 (TIA1 cytotoxic granule associated RNA binding protein): amyotrophic lateral sclerosis 26 with or without frontotemporal dementia (OMIM:619133, 3/9)
- TPM3 (tropomyosin 3): congenital myopathy 4A, autosomal dominant (OMIM:255310)
- TRPM7 (transient receptor potential cation channel subfamily M member 7): amyotrophic lateral sclerosis-parkinsonism-dementia complex (OMIM:105500)
- VCP (valosin containing protein): Frontotemporal dementia with motor neuron disease (ORPHA:275872, occasional)

Genes in whose patients this phenotype was looked for and not seen (1):
- RTN2 (reticulon 2): neuronopathy, distal hereditary motor, autosomal recessive 11, with spasticity (OMIM:620854, 0/13)
